Organism: Homo sapiens
Source: Harmonizome dataset TISSUES Text-mining Tissue Protein Expression Evidence Scores
Set type: tissue
Association: protein-tissue associations from automated text-mining of biomedical literature
Measurement: association by text-mining

Genes (8):
GGPS1 HMGA1 FDPS MMP25 SAG MNX1 GHRH TNFSF10

Gene set: frontal gland
In Isoptera, a large median gland beneath the integument of the head in certain soldier-termites, opening through the fontanelle or frontal pore, which produces secretions. (BRENDA Tissue and Enzyme Source Ontology, BTO_0003368)
